SEC24
Saccharomyces cerevisiae, YeastEnrichr library PPI Hubs BioGRID 2018

Set type: interaction partners of the named gene

Genes (117):
- AKR1 (palmitoyltransferase AKR1)
- AKR2 (putative palmitoyltransferase AKR2)
- ALR1 (Mg(2+) transporter ALR1)
- APE1 (metalloaminopeptidase APE1)
- ATG23 (Atg23p)
- ATG9 (autophagy protein ATG9)
- BET1 (Bet1p)
- BOS1 (Bos1p)
- BUG1 (Bug1p)
- BUL2 (ubiquitin-ubiquitin ligase BUL2)
- CDC48 (AAA family ATPase CDC48)
- CDD1 (cytidine deaminase)
- CHS2 (chitin synthase CHS2)
- CMR1 (Cmr1p)
- COY1 (CCAAT displacement transcription factor COY1)
- CRM1 (exportin CRM1)
- CRX
- CYS4 (cystathionine beta-synthase CYS4)
- DHH1 (DExD/H-box ATP-dependent RNA helicase DHH1)
- DID2 (Did2p)
- DID4 (ESCRT-III subunit protein DID4)
- DNF2 (aminophospholipid-translocating P4-type ATPase DNF2)
- ECM29 (Ecm29p)
- EFHC2
- EMP24 (Emp24p)
- EMP46 (Emp46p)
- EMP47 (Emp47p)
- EPO1 (Epo1p)
- ERP1 (Erp1p)
- ERV25 (Erv25p)
- ERV41 (Erv41p)
- ERV46 (retrograde cargo receptor ERV46)
- ESA1 (NuA4 histone acetyltransferase complex catalytic subunit ESA1)
- ESP1 (separase)
- EXOC7
- FKS1 (1,3-beta-D-glucan synthase)
- GOS1 (Gos1p)
- GRH1 (Grh1p)
- HRR25 (serine/threonine protein kinase HRR25)
- ISW1 (chromatin-remodeling ATPase ISW1)
- LST7 (Lst7p)
- LTE1 (mitotic regulator LTE1)
- MMS22 (Mms22p)
- MST27 (DUP240 family protein MST27)
- MST28 (DUP240 family protein MST28)
- NAB2 (mRNA-binding protein NAB2)
- NEO1 (aminophospholipid-translocating P4-type ATPase NEO1)
- NNK1 (protein kinase NNK1)
- NUP100 (FG-nucleoporin NUP100)
- PEP1 (type I sorting receptor)
- PEP12 (SNAP receptor PEP12)
- PHO85 (cyclin-dependent serine/threonine-protein kinase PHO85)
- PIL1 (lipid-binding protein PIL1)
- PMA1 (H(+)-exporting P2-type ATPase PMA1)
- PMR1 (Ca(2+)/Mn(2+)-transporting P-type ATPase PMR1)
- PRM8 (pheromone-regulated DUP240 family protein PRM8)
- PTK2 (protein kinase PTK2)
- RET3 (coatomer subunit zeta)
- RGS20
- RHO1 (Rho family GTPase RHO1)
- RIM1 (Rim1p)
- RPN1 (proteasome regulatory particle base subunit RPN1)
- RPN10 (proteasome regulatory particle base subunit RPN10)
- RPN11 (proteasome regulatory particle lid subunit RPN11)
- SAR1 (Arf family GTPase SAR1)
- SBP1 (Sbp1p)
- SEC13 (GTPase-activating protein SEC13)
- SEC16 (COPII coat assembly protein SEC16)
- SEC17 (alpha-soluble NSF attachment protein SEC17)
- SEC18 (AAA family ATPase SEC18)
- SEC21 (coatomer subunit gamma)
- SEC22 (SNAP receptor SEC22)
- SEC23 (GTPase-activating protein SEC23)
- SEC24 (COPII subunit SEC24)
- SEC26 (coatomer subunit beta)
- SEC31 (Sec31p)
- SEC4 (Rab family GTPase SEC4)
- SEC7 (Arf family guanine nucleotide exchange factor SEC7)
- SED5 (t-SNARE syntaxin)
- SFB2 (COPII subunit SFB2)
- SFB3 (Sfb3p)
- SFT1 (Sft1p)
- SFT2 (Sft2p)
- SHR3 (Shr3p)
- SIT4 (type 2A-related serine/threonine-protein phosphatase SIT4)
- SLY1 (syntaxin-binding protein)
- SNC2 (SNAP receptor SNC2)
- SNF7 (ESCRT-III subunit protein SNF7)
- SSA1 (Hsp70 family ATPase SSA1)
- SSB2 (Hsp70 family ATPase SSB2)
- SSO1 (syntaxin)
- SSO2 (syntaxin)
- SSP120 (nucleobindin SSP120)
- STV1 (H(+)-transporting V0 sector ATPase subunit a)
- SVP26 (Svp26p)
- SYS1 (Sys1p)
- TDO2
- TLG1 (Tlg1p)
- TOM1 (E3 ubiquitin-protein ligase TOM1)
- TRIM55
- TVP38 (Tvp38p)
- UBP3 (mRNA-binding ubiquitin-specific protease UBP3)
- UBXN11
- VPS1 (dynamin-like GTPase VPS1)
- VPS21 (Rab family GTPase VPS21)
- VTI1 (v-SNARE protein VTI1)
- WBP11
- YCK1 (serine/threonine protein kinase YCK1)
- YIF1 (protein transporter YIF1)
- YIP1 (transporter YIP1)
- YIP3 (Yip3p)
- YOP1 (Yop1p)
- YPT1 (Rab family GTPase YPT1)
- YPT31 (Rab family GTPase YPT31)
- YPT52 (Rab family GTPase YPT52)
- YPT7 (Rab family GTPase YPT7)
- ZBTB8A
